# ZNF667 (zinc finger protein 667)

Organism: Homo sapiens
Source: ChEA3 tissue library, brain
Content: genes co-expressed with the factor in samples of this tissue

Co-expressed genes (300):
TMEM212, SHISA9, KYNU, FBXO15, XAF1, ZNF471, ANKRD36C, WDPCP, FAM241A, ZC3H11D, RP11-536C10.3, SULT1B1, RPAP2, ADAM32, ACOT11, FRK, FAM228B, HTN1, ANKRD36, NEDD4, ASTN2, ADAMTSL3, ZSCAN30, ODF2L, SPTLC3,
MIPOL1, CCDC144A, KPNA5, CFAP69, KLRD1, CFLAR, ATP9B, CYSLTR1, NOPCHAP1, FSIP2, ANKRD36B, BLOC1S6, CLN5, TBC1D8B, KIAA1328, REL, KCNE4, INTU, AL023806.1, TMEM45A, ANKRD36BP2, CYP3A5, TPH2, CCDC125, SZT2,
MYLK3, ABCA6, ABCA9, BDP1, MPV17L, MORC4, TIGD1, UNC80, CCDC144BP, TCAF2, RP11-749H20.3, KCNV1, SOD2, CCDC122, ATP10B, AHI1, GADL1, REXO1L1P, SFT2D2, ERVW-1, SPATA6L, AKR1B15, NAV3, MAGI2, TTN,
HLA-DQA1, MCF2L2, CTD-2554C21.2, RP11-455G16.1, RASEF, PLEKHA5, EPPIN, FCRL5, CFAP54, B4GALNT2, AP002962.1, DDHD1, POTEC, FAM153B, CYP46A1, SYCP2, RDH16, ABCC9, ASB3, PARP15, DMD, AP000769.1, CAPS2, ZNF37A, OPHN1,
TOGARAM2, KLF8, ERC2, ACSM2A, CHD9, TRAPPC3L, ARHGAP15, UBE3A, ZNF638, MAB21L3, ANKRD20A5P, CCDC88A, PNISR, LRRC7, PUS7L, PCLO, ATXN3, CATSPER2, SLFN12L, PPFIA2, CSMD1, PLCB1, CACNB4, HYDIN2, CCDC144CP,
KALRN, KCNB1, FAM153A, ADGRB3, NTRK3, CYB5R4, ZNF519, RNPC3, GRIA2, GALR1, NBEA, ORC4, DPY19L2P1, TMEM182, ACADSB, ABCA5, DLGAP2, CCDC30, WTIP, CCDC169, C4BPB, RPS6KA5, C4orf50, CSPG4P12, C8orf34,
RP11-556G22.1, OPRD1, TPTEP1, RP11-568K15.1, GBP4, EFCAB6, SLC24A4, PEAK1, IGFL4, ALPK1, EML6, SYNE1, FTO, ANKRD20A3P, ZNF37BP, ZNF562, OPRM1, DMAC1P1, ZNF670-ZNF695, CNTNAP3B, CPLANE1, HTN3, NOS1, NXNL2, SLC4A10,
GLB1L3, GRIK2, NFAT5, ADH4, SMG1P1, PEG3, SHPRH, LYST, RYR2, RP1-76C18.1, CCSER1, GRIA3, FAM153CP, CCPG1, ERICH3, CDKL5, LINC02898, VPS13B, RAD50, POLR2J3, AL354822.1, STAG3L3, RGPD6, RSRP1, MYCBP2,
ANKRD12, ZNF540, RP11-153M7.3, SNX18P3, ANKRD26, FLRT2, CCDC171, RIMS2, KMT2E, TBC1D8, SDCCAG8, HSD17B2, CH17-472G23.4, EYS, PCDHA4, SLC22A25, PCNT, AC008072.1, DELEC1, OGA, DNAJC10, FMO5, SCART1, GXYLT1P3, DZIP3,
PGM5P2, BRWD1, MYORG, ANKS1B, NPIPB5, RGPD8, CENPC, AGO3, PCDH9, RB1CC1, GRM7, GSTO2, CSMD3, MYO9A, NRXN1, LUC7L3, CPN2, HOMER1, KIR3DX1, PPP1R9A, GCC2, USP33, SYT15, PHC3, CEP126,
HRNR, MBD5, PTPN4, TFPI, ROCK2, ADGRF1, DST, SYTL2, NEGR1, RGPD5, WHAMMP3, FMN1, RP11-124L9.2, STK3, BCAS3, ZNF382, SRD5A1, LCLAT1, ABO, CACNG8, ARID4A, STXBP5L, ZNF483, MTUS2, BMS1P1,
ANKRD20A1, AL596220.1, JMY, HELB, JMJD1C, AC109486.1, FAM47E, DNAH6, GPR155, PPP1R12A, UNC79, SLC22A24, TBC1D32, HERC1, ASPA, RP11-526A4.1, SLC14A2, GPLD1, SLC16A7, ANKRD20A2P, VPS13C, MYT1L, HECW1, SMG1P3, RYR3
